Disease: Rapid Fatigue of Gait
Species: Homo sapiens
Database: DisGeNET, curated associations
UMLS: C0427128
Class: Finding

Associated genes (4):
- L1CAM (L1 cell adhesion molecule): score 0.30; CTD; 1 papers
- SOD1 (superoxide dismutase 1): score 0.30; CTD; 1 papers
- MSL3 (MSL complex subunit 3): score 0.30; CTD; 1 papers
- TTC19 (tetratricopeptide repeat domain 19): score 0.30; CTD; 1 papers
